Set: arteries
Species: Homo sapiens
Database: Harmonizome dataset GeneRIF Biological Term Annotations
Set type: biological term
Association: gene-biological term associations from literature-supported statements describing functions of genes
Measurement: association by literature curation

Genes (184):
ACE, ADAMTS13, ADCYAP1R1, ADIPOQ, ADM, ADORA2A, ADORA2B, ADRB3, AGT, AGTR1, AGTR2, ALOX15, APLN, APOB, APOE, ARC, AVP, AXL, BGLAP, BMP4, BMPR1B, BMPR2, CAV1, CAV2, CCN2,
CCR2, CCR7, CD36, CD68, CDH1, CFC1, COL10A1, COL2A1, CRP, CST3, CTNNB1, CTSB, CUL5, CXCL10, CYBA, CYBB, CYP19A1, CYP2C9, DCN, ECE1, EDN1, EDNRA, EDNRB, EFEMP2, ELANE,
ELN, EMILIN1, ENPP1, EPB41L4A-AS1, ESR1, ESR2, F2RL1, FAS, FASLG, FGB, FGF23, FGFR2, FN1, GAS6, GCLM, GDF1, GHRL, GPER1, GPX1, HABP2, HIF1A, HLA-G, HMGB1, HOXA1, HPBP,
HSD17B2, HSP90AA1, HSPA1A, HSPD1, HTR2A, ICAM1, IFNG, IGF1, IL10, IL17A, IL5, IL6, ITGB3, KDR, KL, KLRK1, LCN2, LEP, LPA, MAPK1, MAPK8, MFGE8, MGP, MIR221, MIR222,
MIR423, MIR92A2, MMP2, MMP9, MTHFR, MTOR, MX1, MYOCD, NEWENTRY, NFKB1, NOS1, NOS2, NOS3, NOX1, NOX4, NPPB, NPR2, NPY1R, NPY2R, NR4A3, NRP1, OLR1, OPRL1, ORAI1, P2RX1,
PAPPA, PDE3A, PDGFA, PF4, PIM1, PITX2, PLA2G7, PLAU, PLCG1, PLG, PON1, PON2, POSTN, PPARD, PPARG, PPBPP1, PRKCQ, PROC, PTEN, PTGER2, PTGER3, PTGIR, PTGIS, PTGS1, PTGS2,
PTH, PTPN11, PTX3, QRFP, RAMP1, RBP4, RELA, RTN4, S1PR3, SELE, SELP, SFTPD, SLC18A2, SPHK1, SRF, TBXAS1, TGFB1, TGFBR1, TGFBR2, TGM2, TIMP1, TIMP3, TLR4, TNF, TNFRSF11B,
TNNI3, TOR2A, VCAM1, VEGFA, VEGFC, VIPR1, VWF, YWHAQ, ZIC3
